Organism: Drosophila melanogaster
Source: Gene Ontology annotations
Aspect: biological process
Evidence codes: IEA electronic annotation

Genes annotated directly (2):
- Fdx2 (Ferredoxin 2): involved in, IEA
- Fdx1 (Ferredoxin 1): involved in, IEA

GO term: P450-containing electron transport chain
A electron transport chain in which one or more electron carriers operate to transfer electrons from donors to a cytochrome P450 protein or domain. Electron carriers operating in this chain include FAD-containing flavoproteins or domains, FMN domains, ferredoxins and cytochrome b5. The reduced cytochrome P450 functions as the terminal oxidase and participates in a wide range of biochemical pathways.
Identifier: GO:0140647
Parent terms: is a electron transport chain
